TMPO-AS1
Homo sapiens, miEAA, NPInter mature

microRNAs (23):
- hsa-miR-106b-3p
- hsa-miR-665
- hsa-miR-106a-3p
- hsa-miR-20b-3p
- hsa-miR-214-5p
- hsa-miR-1249-3p
- hsa-miR-486-3p
- hsa-miR-200b-5p
- hsa-miR-429
- hsa-miR-526b-3p
- hsa-miR-212-5p
- hsa-miR-519d-3p
- hsa-miR-151b
- hsa-miR-151a-3p
- hsa-miR-423-5p
- hsa-miR-376a-3p
- hsa-miR-154-3p
- hsa-miR-376b-3p
- hsa-miR-3184-3p
- hsa-miR-425-5p
- hsa-miR-487a-3p
- hsa-miR-200c-3p
- hsa-miR-93-3p
